Structure: SM2L.app
Species: Caenorhabditis elegans
Database: WormBase anatomy annotations
Description: post-embryonic cell of pedigree SM2L.app
Identifier: WBbt:0007318
Parent terms: is a post-embryonic cell

Genes expressed here (1):
- dig-1 (Mesocentin): WBPaper00028377
